# rough endoplasmic reticulum

Organism: Mus musculus
Source: miEAA, miRPathDB GO Cellular component mature

microRNAs (10):
- mmu-miR-34b-3p
- mmu-miR-466f-5p
- mmu-miR-1191b-3p
- mmu-miR-3079-5p
- mmu-miR-130b-3p
- mmu-miR-301a-3p
- mmu-miR-130a-3p
- mmu-miR-378b
- mmu-miR-7650-3p
- mmu-miR-1224-5p
